Organism: Gallus gallus
Source: miEAA, miRBase Seed family mature

microRNAs (2):
gga-miR-1614-3p, gga-miR-6599-5p

microRNA set: AGGGAGG
